Organism: Homo sapiens
Source: Harmonizome dataset Pathway Commons Protein-Protein Interactions
Set type: interacting protein
Association: protein-protein associations from low-throughput or high-throughput protein-protein interaction data
Measurement: association by data aggregation

Genes (26):
- SMURF2 (SMAD specific E3 ubiquitin protein ligase 2)
- IRF5 (interferon regulatory factor 5)
- COPS2 (COP9 signalosome subunit 2)
- TAF1 (TATA-box binding protein associated factor 1)
- COPS5 (COP9 signalosome subunit 5)
- TRIM21 (tripartite motif containing 21)
- UBC (ubiquitin C)
- IRF1 (interferon regulatory factor 1)
- SQSTM1 (sequestosome 1)
- ZBTB17 (zinc finger and BTB domain containing 17)
- SPI1 (Spi-1 proto-oncogene)
- TOP1 (DNA topoisomerase I)
- COPS4 (COP9 signalosome subunit 4)
- IRF2 (interferon regulatory factor 2)
- ETV6 (ETS variant transcription factor 6)
- MID1 (midline 1)
- TRAF6 (TNF receptor associated factor 6)
- COPS6 (COP9 signalosome subunit 6)
- PDGFRB (platelet derived growth factor receptor beta)
- RELA (RELA proto-oncogene, NF-kB subunit)
- BNC2 (basonuclin zinc finger protein 2)
- IRF6 (interferon regulatory factor 6)
- GPS1 (G protein pathway suppressor 1)
- NFKB1 (nuclear factor kappa B subunit 1)
- CBL (Cbl proto-oncogene)
- CDK4 (cyclin dependent kinase 4)

Gene list: IRF8
interferon regulatory factor 8. Interferon consensus sequence-binding protein (ICSBP) is a transcription factor of the interferon (IFN) regulatory factor (IRF) family. Proteins of this family are composed of a conserved DNA-binding domain in the N-terminal region and a divergent C-terminal region that serves as the regulatory domain. The IRF family proteins bind to the IFN-stimulated response element (ISRE) and regulate expression of genes stimulated by type I IFNs, namely IFN-alpha and IFN-beta. IRF family proteins also control expression of IFN-alpha and IFN-beta-regulated genes that are induced by viral infection. [provided by RefSeq, Jul 2008] (NCBI Entrez Gene Database, 3394)
Link: http://www.ncbi.nlm.nih.gov/gene/3394
